adenine phosphoribosyltransferase deficiency
Danio rerio, Alliance of Genome Resources disease annotations

A purine-pyrimidine metaobolic disorder characterized by the formation 2,8-dihydroxyadenine stones and renal failure secondary to intratubular crystalline precipitation and has material basis in homozygous or compound heterozygous mutation in the gene encoding adenine phosphoribosyltransferase (APRT) on chromosome 16q24.

Identifier: DOID:0060350
Synonyms: 2,8-Dihydroxyadenine Urolithiasis; 2,8-Dihydroxyadeninuria; APRTD; APRT Deficiency; APRT-RELATED CONDITION; APRT-RELATED DISORDERS
Parent terms: is a autosomal recessive disease; is a urolithiasis; is a purine-pyrimidine metabolic disorder
Evidence codes: IEA electronic annotation

Associated genes (1):
- aprt (adenine phosphoribosyltransferase): implicated via orthology, IEA based on APRT (Hsa), Aprt (Mmu)
